Organism: Homo sapiens
Source: Harmonizome dataset PFOCR Pathway Figure Associations 2024
Set type: pathway
Association: protein-pathway associations extracted from figures in published literature
Measurement: association by literature curation

Genes (16):
- APC (APC regulator of Wnt signaling pathway)
- C3 (complement C3)
- CD82 (CD82 molecule)
- CTNNB1 (catenin beta 1)
- EZH2 (enhancer of zeste 2 polycomb repressive complex 2 subunit)
- FUT2 (fucosyltransferase 2 (H blood group))
- GAL (galanin and GMAP prepropeptide)
- GFPT2 (glutamine--fructose-6-phosphate transaminase 2)
- GSK3B (glycogen synthase kinase 3 beta)
- ICAM1 (intercellular adhesion molecule 1)
- MTOR (mechanistic target of rapamycin kinase)
- OGA (O-GlcNAcase)
- OGT (O-linked N-acetylglucosamine (GlcNAc) transferase)
- ST3GAL6 (ST3 beta-galactoside alpha-2,3-sialyltransferase 6)
- ST6GAL1 (ST6 beta-galactoside alpha-2,6-sialyltransferase 1)
- ZEB1 (zinc finger E-box binding homeobox 1)

Set: PMC10854713__F5
Glycosylation regulates the metastasis of CRC cells (Pathway Figure Optical Character Recognition, )
Study: PMC10854713
Link: https://pfocr.wikipathways.org/figures/PMC10854713__F5.html
